Compounds and their targets, DGIdb
Organism: Homo sapiens

COMPOUND 31 [PMID: 23374866]: MAP3K14 (inhibitor; GuideToPharmacology)
COMPOUND 3A [PIPIONNE ET AL, 2018]: MAP3K14 (inhibitor; GuideToPharmacology)
JNJ-49095397: MAP3K20 (TTD)
LX-7101: MAP3K20 (TTD)
AGS-348: MAP3K20 (TTD)
KC-130: MAP3K20 (inhibitor; GuideToPharmacology)
GS-4977: MAP3K5 (TTD)
SELONSERTIB: MAP3K5 (inhibitor; ChEMBL, GuideToPharmacology, TTD)
COMPOUND 26 [PMID: 31710475]: MAP3K5 (inhibitor; GuideToPharmacology)
MSC2032964A: MAP3K5 (inhibitor; GuideToPharmacology)
GS-444217: MAP3K5 (inhibitor; GuideToPharmacology)
COMPOUND 10 [PMID: 23147077]: MAP3K5 (inhibitor; GuideToPharmacology); MAP3K6 (inhibitor; GuideToPharmacology)
COMPOUND 25 [PMID: 28038940]: MAP3K7 (inhibitor; GuideToPharmacology)
COMPOUND 12 [PMID: 27448772]: MAP3K7 (inhibitor; GuideToPharmacology)
COMPOUND 5 [PMID: 28038940]: MAP3K7 (inhibitor; GuideToPharmacology)
5Z-7-OXOZEAENOL: MAP3K7 (inhibitor; GuideToPharmacology); YES1 (DTC)
TILPISERTIB: MAP3K8 (inhibitor; ChEMBL); SIK2 (inhibitor; GuideToPharmacology); SIK3 (inhibitor; GuideToPharmacology)
TPL2 KINASE INHIBITOR: MAP3K8 (inhibitor; GuideToPharmacology)
COMPOUND 5I [PMID: 36542759]: MAP4K1 (inhibitor; GuideToPharmacology); MAP4K3 (inhibitor; GuideToPharmacology)
WR-243246: MAP4K2 (DTC); CLK4 (DTC)
Quinazoline derivative 9: MAP4K2 (TTD); MAP3K19 (TTD)
6-Phenylquinazolin-4-amine: MAP4K4 (TTD)
BDBM50011552: MAP4K4 (TTD)
BDBM50011553: MAP4K4 (TTD)
COMPOUND 26 [PMID: 24673130]: MAP4K4 (inhibitor; GuideToPharmacology)
BAS 02077837: MAPK1 (DTC)
MEK1/2 INHIBITOR: MAPK1 (DTC); CYP3A4 (DTC); MAP2K2 (inhibitor; GuideToPharmacology)
NSC-753576: MAPK1 (DTC); MAPK3 (DTC)
BENZOTHIAZOL-2-YLAMINE: MAPK1 (DTC); MAPK3 (DTC)
RAC-ARISTOYUNNOLIN D: MAPK1 (DTC); MAPK3 (DTC)
ARISTOLACTONE: MAPK1 (DTC); MAPK3 (DTC)
MADOLIN A: MAPK1 (DTC); MAPK3 (DTC)
(+)-ISOBICYCLOGERMACRENAL: MAPK1 (DTC); MAPK3 (DTC)
CIMIRACEMATE A: MAPK1 (DTC); MAPK3 (DTC)
MADOLIN U: MAPK1 (DTC); MAPK3 (DTC)
1,4-BENZOQUINONE: MAPK1 (NCI); ABCB1 (NCI); DDIT3 (NCI)
COMPOUND 27 [PMID: 29775310]: MAPK1 (inhibitor; GuideToPharmacology)
ERK INHIBITOR III: MAPK1 (inhibitor; GuideToPharmacology)
EDAXETERKIB: MAPK1 (inhibitor; GuideToPharmacology)
PINGYANGMYCIN: MAPK10 (NCI)
